Organism: Homo sapiens
Source: miEAA, GO Annotations indirect mature

microRNAs (2):
hsa-miR-484, hsa-miR-335-5p

microRNA set: alpha-2B adrenergic receptor binding (GO:0031695)
